GO term: positive regulation of mitotic nuclear envelope disassembly
Species: Bos taurus
Database: Gene Ontology annotations
Description: Any process that activates or increases the frequency, rate or extent of mitotic nuclear envelope disassembly.
Identifier: GO:1905559
Synonyms: positive regulation of mitotic nuclear envelope breakdown; positive regulation of mitotic nuclear envelope catabolism; positive regulation of mitotic nuclear envelope degradation; up regulation of mitotic nuclear envelope breakdown; up regulation of mitotic nuclear envelope catabolism; up regulation of mitotic nuclear envelope degradation
Parent terms: is a positive regulation of cellular component organization; is a positive regulation of cell cycle process; is a regulation of mitotic nuclear envelope disassembly
Regulates: positively regulates mitotic nuclear membrane disassembly
Aspect: biological process
Evidence codes: IEA electronic annotation

Genes annotated directly (1):
- PLK1 (polo like kinase 1): involved in, IEA
